Organism: Homo sapiens
Source: Enrichr library lncHUB lncRNA Co-Expression
Set type: genes whose expression correlates most with the named gene across public RNA-seq samples
Resource: https://amp.pharm.mssm.edu/lnchub/

Genes (100):
ZNF691 EXTL1 NRBP2 F8A1 HOXD4 HSF1 PARS2 KLK6 MOSPD3 GRINA ARHGAP39 LY6E KCNK15 IFI44L CRABP1 S100A1 F8A2 THEM6 SUMO3 RNF5 TMEM35B CCDC89 ZNF250 SHARPIN MX1
ZNF503 ZNF707 CMPK2 MUC16 ZNF623 IFITM1 PRR7 MROH6 ZC3H3 ZBTB9 ZNF696 CHRAC1 PUF60 TRAPPC9 CYC1 C8orf82 TIGD5 NSMCE2 WT1 RTP4 ZFTRAF1 DOK5 TSNARE1 ZNF467 ZNF251
IFIT1 PARP10 GPAA1 ZNF628 IFITM2 KDM4D ZNF572 PPP1R16A NPR1 ABCD1 ENTREP3 ZNF7 COMMD5 SCRIB EXOSC4 GLI4 KRABD3 HGH1 TATDN1 RSPO1 ZNF16 ERI3 NDUFB9 UBE2L6 TMEM179B
ZNF517 TTC9C SOX12 ALG1L2 RBM38 KLK7 KLK5 PYCR3 ELK1 CABLES1 MED30 ZFP41 THAP8 IFITM3 USP18 ISYNA1 DOK7 HOXD3 ZNF362 ZFP92 CEBPB TYW2 FNDC10 MAF1 AGBL5

Gene list: LY6E-DT
